GO term: transcription coregulator activity
Species: Candida dubliniensis CD36
Database: Gene Ontology annotations
Description: A transcription regulator activity that modulates the transcription of specific gene sets via binding to a DNA-binding transcription factor at a specific genomic locus, either on its own or as part of a complex. Coregulators often act by altering chromatin structure and modifications. For example, one class of transcription coregulators modifies chromatin structure through covalent modification of histones. A second class remodels the conformation of chromatin in an ATP-dependent fashion. A third class modulates interactions of DNA-bound DNA-binding transcription factors with other transcription coregulators.
Identifier: GO:0003712
Synonyms: transcription cofactor activity; transcription coreceptor activity; transcriptional co-regulator
Parent terms: is a transcription regulator activity
Child terms with annotated genes: transcription coactivator activity (7); transcription corepressor activity (2)
Aspect: molecular function
Evidence codes: IEA electronic annotation

Genes annotated directly: enables, IEA (21):
SRB9, MED10, SOH1, MED22, MED14, IFH1, MED11, MED5, MED20, MED17, MED19, MED4, CD36_86330, MED8, MED15, CD36_86120, MED1, MED7, MED18, SRB8, MED9

Further genes annotated to more specific terms (7):
CD36_16900, CD36_40450, URE2, CD36_19090, CD36_86980, CD36_16230, CD36_61350
